Organism: Caenorhabditis elegans
Source: WormBase phenotype annotations

Genes whose perturbation gives this phenotype (36):
- sur-2 (Mediator of RNA polymerase II transcription subunit 23): (allele) WB:WBVar00088298; (allele) WB:WBVar00088301; (allele) WB:WBVar00088309; 1 more
- grd-2 (Ground-like domain-containing protein): (RNAi) WBPaper00026841
- ptr-2 (SSD domain-containing protein): (RNAi) WBPaper00026841
- lin-17 (Frizzled-4): (allele) WB:WBVar00089659
- vab-8 (Kinesin-like protein vab-8): (allele) WB:WBVar00143682
- wrt-1 (Warthog protein 1 N-product): (RNAi) WBPaper00026841
- cod-10: (allele) WB:WBVar00248896
- egl-38 (Paired box protein 5 homolog): (allele) WBPaper00003719; (allele) WBPaper00025221
- pal-2: (allele) WB:WBVar00144680
- sem-4 (Spalt-like protein sem-4): (allele) WBPaper00003719
- mab-9 (T-box protein 12): (allele) WBPaper00003719; (allele) WB:WBVar00143856
- lin-49 (Protein lin-49): (allele) WBPaper00003719
- grd-1 (Ground-like domain-containing protein): (RNAi) WBPaper00026841
- let-765 (Protein strawberry notch homolog): (RNAi) WBPaper00036029
- ptr-23 (SSD domain-containing protein): (RNAi) WBPaper00026841
- ptr-4 (SSD domain-containing protein): (RNAi) WBPaper00026841
- qua-1 (Protein qua-1): (RNAi) WBPaper00026841
- lin-59 (putative histone-lysine N-methyltransferase lin-59): (allele) WBPaper00003719
- grd-8 (Ground-like domain-containing protein): (RNAi) WBPaper00026841
- vab-3 (Paired box protein 6 homolog): (allele) WB:WBVar00143369
- mab-17: (allele) WB:WBVar00144607
- lin-48 (Transcription factor ovo-like homolog lin-48): (allele) WBPaper00003719
- dmd-3 (Doublesex- and mab-3-related transcription factor dmd-3): (allele) WB:WBVar00251684
- pop-1 (Protein pop-1): (RNAi) WBPaper00005116
- unc-61 (Septin;Septin-type G domain-containing protein): (allele) WB:WBVar00143048
- W10C8.17 (ncRNA): (RNAi) WBPaper00005116
- ptr-18 (Patched-related protein 18): (RNAi) WBPaper00026841
- vab-10 (Calponin-homology (CH) domain-containing protein;GAR domain-containing protein;Microtubule-actin cross-linking factor 1;Nesprin-1;Spectrin beta chain): (allele) WB:WBVar00143414
- wrt-4 (Warthog protein 4 N-product): (RNAi) WBPaper00026841
- lep-2 (E3 ubiquitin-protein ligase makorin): (allele) WB:WBVar00000588
- ptr-20 (SSD domain-containing protein): (RNAi) WBPaper00026841
- grd-9 (Ground-like domain-containing protein): (RNAi) WBPaper00026841
- srd-16 (G-protein coupled receptors family 1 profile domain-containing protein): (RNAi) WBPaper00026841
- ptr-1 (SSD domain-containing protein): (RNAi) WBPaper00026841
- mel-25: (allele) WB:WBVar00054437
- egl-5 (Homeobox protein egl-5): (allele) WBPaper00003719; (allele) WBPaper00026735

Further genes annotated to more specific terms (9):
bli-5, kal-1, let-7, lin-12, lin-15A, lin-15B, lin-41, lin-44, uba-1

Phenotype: male tail development variant
Any variation in the process whose specific outcome is the progression of the male tail over time, from its formation to the mature structure, compared to control.
Identifier: WBPhenotype:0001297
Parent terms: is a tail development variant
Child terms with annotated genes: male bursa development variant (5); over retracted male tail (1); hook development variant (5)
